# TNF-ALPHA

Organism: Homo sapiens
Source: Harmonizome dataset DGIdb Drug Targets 2026
Set type: drug
Association: protein-drug associations by data aggregation and curation
Measurement: association by data aggregation

Genes (24):
- CCL25 (C-C motif chemokine ligand 25)
- EZR (ezrin)
- SLPI (secretory leukocyte peptidase inhibitor)
- DEFB4A (defensin beta 4A)
- OSM (oncostatin M)
- IFI27 (interferon alpha inducible protein 27)
- IBSP (integrin binding sialoprotein)
- IL17F (interleukin 17F)
- MARCKSL1 (MARCKS like 1)
- TFAP2A (transcription factor AP-2 alpha)
- CCNA2 (cyclin A2)
- CCL11 (C-C motif chemokine ligand 11)
- COL1A2 (collagen type I alpha 2 chain)
- CTSG (cathepsin G)
- FCGR2B (Fc gamma receptor IIb)
- NR5A1 (nuclear receptor subfamily 5 group A member 1)
- GHRL (ghrelin and obestatin prepropeptide)
- GNRH1 (gonadotropin releasing hormone 1)
- PTGES (prostaglandin E synthase)
- PLA2G1B (phospholipase A2 group IB)
- SLC2A4 (solute carrier family 2 member 4)
- TGM2 (transglutaminase 2)
- CDK2 (cyclin dependent kinase 2)
- NR3C1 (nuclear receptor subfamily 3 group C member 1)

Link: https://dgidb.org/results?searchType=drug&searchTerms=TNF-ALPHA
